Gene set: Complement Component GPCRs Signaling
Species: Homo sapiens
Database: Enrichr library Elsevier Pathway Collection
Set type: genes taking part in a curated pathway
Resource: http://www.transgene.ru/disease-pathways/

Genes (15):
- C5AR1 (complement C5a receptor 1)
- RHOA (ras homolog family member A)
- PLCB1 (phospholipase C beta 1)
- MAPK14 (mitogen-activated protein kinase 14)
- RASGRF1 (Ras protein specific guanine nucleotide releasing factor 1)
- GNAI1 (G protein subunit alpha i1)
- MAP2K6 (mitogen-activated protein kinase kinase 6)
- MAPK8 (mitogen-activated protein kinase 8)
- C5AR2 (complement C5a receptor 2)
- ITPR1 (inositol 1,4,5-trisphosphate receptor type 1)
- MAP3K1 (mitogen-activated protein kinase kinase kinase 1)
- MAP2K7 (mitogen-activated protein kinase kinase 7)
- CREB1 (cAMP responsive element binding protein 1)
- GNA15 (G protein subunit alpha 15)
- C3AR1 (complement C3a receptor 1)
